ZNF217 (zinc finger protein 217)
Homo sapiens, TFLink, small-scale evidence

Targets (2):
- CDH1 (cadherin 1): inferred by curator [TRRUST]; PMID 17130829, 29087512
- FZR1 (fizzy and cell division cycle 20 related 1): chromatin immunoprecipitation assay, inferred by curator [GTRD, TRRUST]; PMID 17130829, 29087512, 27924024
